Organism: Homo sapiens
Source: Probes & Drugs

Targets (20):
- ALOX5 (arachidonate 5-lipoxygenase): biochemical pActivity 6.82
- AMPC: biochemical pActivity 6.05
- DNAB: biochemical pActivity 5.97
- FBXO3 (F-box protein 3): biochemical pActivity 5.15
- HDAC6 (histone deacetylase 6): biochemical pActivity 5.48
- HTT (huntingtin): biochemical pActivity 4.95
- IDO1 (indoleamine 2,3-dioxygenase 1): inhibitor; biochemical pActivity 5.32; cellular pActivity 7.27
- IDO2 (indoleamine 2,3-dioxygenase 2): biochemical pActivity 4.79; cellular pActivity 5.3
- KMT2A (lysine methyltransferase 2A): biochemical pActivity 4.5
- LMNA (lamin A/C): biochemical pActivity 6.45
- MAPK8 (mitogen-activated protein kinase 8): cellular pActivity 4.64
- MAPT (microtubule associated protein tau): biochemical pActivity 4.75
- NPC1 (NPC intracellular cholesterol transporter 1): biochemical pActivity 5.55
- NTRK1 (neurotrophic receptor tyrosine kinase 1): cellular pActivity 5.04
- NTRK2 (neurotrophic receptor tyrosine kinase 2): cellular pActivity 5.14
- PTGS2 (prostaglandin-endoperoxide synthase 2): biochemical pActivity 7.19
- RAB9A (RAB9A, member RAS oncogene family): biochemical pActivity 5.5
- RAD51 (RAD51 recombinase): biochemical pActivity 6.19
- RORC (RAR related orphan receptor C): biochemical pActivity 4.95
- TDO2 (tryptophan 2,3-dioxygenase): biochemical pActivity 6.05; cellular pActivity 6.78

Compound: TRYPTANTHRIN
